# Cornelia De Lange Syndrome

Organism: Homo sapiens
Source: Enrichr library DisGeNET
Set type: genes associated with a disease
Resource: https://www.disgenet.org

Genes (29):
- AFF4 (ALF transcription elongation factor 4)
- ANKRD11 (ankyrin repeat domain 11)
- ATR (ATR checkpoint kinase)
- BRD4 (bromodomain containing 4)
- CEP63 (centrosomal protein 63)
- CHRD (chordin)
- CPAP (centrosome assembly and centriole elongation protein)
- CTCF (CCCTC-binding factor)
- DDX11 (DEAD/H-box helicase 11)
- DYM (dymeclin)
- ESCO2 (establishment of sister chromatid cohesion N-acetyltransferase 2)
- GSC (goosecoid homeobox)
- HDAC8 (histone deacetylase 8)
- KMT2A (lysine methyltransferase 2A)
- MAU2 (MAU2 sister chromatid cohesion factor)
- MYC (MYC proto-oncogene, bHLH transcription factor)
- NAALADL2 (N-acetylated alpha-linked acidic dipeptidase like 2)
- NIPBL (NIPBL cohesin loading factor)
- PAPPA (pappalysin 1)
- PDS5A (PDS5 cohesin associated factor A)
- PDS5B (PDS5 cohesin associated factor B)
- PRICKLE1 (prickle planar cell polarity protein 1)
- RAD21 (RAD21 cohesin complex component)
- ROR2 (ROR family WNT receptor 2)
- SETD5 (SET domain containing 5)
- SHOX2 (SHOX homeobox 2)
- SMC1A (structural maintenance of chromosomes 1A)
- SMC3 (structural maintenance of chromosomes 3)
- TNKS (tankyrase)
